# small RNA 2'-O-ribose methyltransferase activity

Organism: Xenopus tropicalis
Source: Gene Ontology annotations
Aspect: molecular function
Evidence codes: IEA electronic annotation

Catalysis of the transfer of a methyl group from S-adenosyl-L-methionine to the oxygen atom of a nucleoside residue in a small RNA molecule. Reaction: S-adenosyl-L-methionine + small RNA = S-adenosyl-L-homocysteine + small RNA containing a 3'-terminal 2'-O-methylnucleotide.

Genes annotated directly (1):
- henmt1 (HEN methyltransferase 1): enables, IEA

Identifier: GO:0090486
Synonyms: small RNA 2'-O-methyltransferase; small RNA 2'-O-methyltransferase activity
Parent terms: is a RNA 2'-O-methyltransferase activity
